Endothelial cell, Ovary
Mus musculus, CellMarker 2.0

Cell Ontology: CL:0000115
Papers: Dissecting the initiation of female meiosis in the mouse at single-cell resolution. Cellular and molecular life sciences : CMLS 2020 (PMID 32367190) | Single-cell transcriptome landscape of ovarian cells during primordial follicle assembly in mice. PLoS biology 2020 (PMID 33351795) | Single-cell transcriptome dissection of the toxic impact of Di (16-ethylhexyl) phthalate on primordial follicle assembly. Theranostics 2021 (PMID 33754040)
Tissue: Ovary
Condition: normal

Marker genes (5):
- Aplnr (apelin receptor): experiment (PMID 33754040)
- Egfl7 (EGF-like domain 7): experiment (PMID 33754040)
- Flt1 (FMS-like tyrosine kinase 1): experiment (PMID 32367190)
- Kdr (kinase insert domain protein receptor): experiment (PMID 32367190)
- Pecam1 (platelet/endothelial cell adhesion molecule 1): experiment (PMID 33754040)
